Phenotype: increased cellular thiamine level
Species: Schizosaccharomyces pombe
Database: PomBase single-locus phenotype annotations
Description: A cell phenotype observed in the vegetative growth phase of the life cycle in which the amount of thiamine measured in a cell is higher than normal.
Identifier: FYPO:0001041
Synonyms: increased cellular thiamine level during vegetative growth; increased cellular vitamin B1 level
Parent terms: is a increased level of substance in cell during vegetative growth

Genes whose perturbation gives this phenotype (1):
- tnr3 (thiamine diphosphokinase Tnr3/ Nudix hydrolase fusion protein): tnr3-10 (unknown, Not assayed or wild type, Chromatography) PMID:7499352; tnr3-5 (unknown, Not assayed or wild type, Chromatography) PMID:7499352; tnr3-1 (unknown, Not assayed or wild type, Chromatography) PMID:7499352
